# BMP signaling pathway

Organism: Danio rerio
Source: Gene Ontology annotations
Aspect: biological process
Evidence codes: IBA biological aspect of ancestor; IDA direct assay; IEA electronic annotation; IGI genetic interaction; IMP mutant phenotype; ISS sequence or structural similarity

The series of molecular signals initiated by the binding of a member of the BMP (bone morphogenetic protein) family to a receptor on the surface of a target cell, and ending with the regulation of a downstream cellular process, e.g. transcription.

Genes annotated directly (14):
- acvr1l (activin A receptor, type 1 like): acts upstream of or within, IGI with bmp7a PMID:11222141; IGI with bmp2b PMID:11222141; IGI with ZFIN:ZDB-MRPHLNO-060920-2, ZFIN:ZDB-MRPHLNO-120614-7 PMID:22484487; IMP PMID:32897189
- bmp7b (bone morphogenetic protein 7b): involved in, IEA
- bmpr1ab (bone morphogenetic protein receptor type 1Ab): acts upstream of or within, IGI with ZFIN:ZDB-MRPHLNO-090609-2, ZFIN:ZDB-MRPHLNO-090609-3, ZFIN:ZDB-MRPHLNO-090609-5, ZFIN:ZDB-MRPHLNO-090610-1 PMID:19377468; IGI with ZFIN:ZDB-GENO-220404-1 PMID:32897189
- bmpr1ba (bone morphogenetic protein receptor type 1Ba): acts upstream of or within, IGI with ZFIN:ZDB-MRPHLNO-090609-2, ZFIN:ZDB-MRPHLNO-090609-3, ZFIN:ZDB-MRPHLNO-090609-5, ZFIN:ZDB-MRPHLNO-090610-1 PMID:19377468
- bmpr2a (bone morphogenetic protein receptor type 2a): acts upstream of or within, IMP PMID:18222420 | involved in, IBA
- fcho1 (FCH and mu domain containing endocytic adaptor 1): acts upstream of or within, IGI with ZFIN:ZDB-MRPHLNO-060920-2, ZFIN:ZDB-MRPHLNO-120614-7 PMID:22484487
- gdf3 (growth differentiation factor 3): acts upstream of or within negative effect, IMP PMID:29140250 | involved in, IBA
- inppl1a (inositol polyphosphate phosphatase like 1a): acts upstream of or within, IMP PMID:20616095
- scube1 (signal peptide, CUB domain, EGF-like 1): acts upstream of or within, IDA PMID:26699903 | involved in, IBA
- smad1 (SMAD family member 1): involved in, IGI with bmp2b PMID:10590480; ISS; IBA; IEA
- smad5 (SMAD family member 5): acts upstream of or within, IMP PMID:9676195 | involved in, IGI with bmp2b PMID:10207140; IMP PMID:10207140; IMP PMID:28599080; IBA; 1 more
- smad9 (SMAD family member 9): involved in, IBA; IEA
- tbx2b (T-box transcription factor 2b): involved in, IMP PMID:28599080
- zdhhc13 (zDHHC palmitoyltransferase 13): acts upstream of or within, IMP (part of mesodermal cell fate specification) PMID:24702307

Genes annotated directly: involved in, IBA (13):
- smad4a (SMAD family member 4a)
- gdf7 (growth differentiation factor 7)
- gdf6a (growth differentiation factor 6a)
- gdf6b (growth differentiation factor 6b)
- scube2 (signal peptide, CUB domain, EGF-like 2)
- gdf2 (growth differentiation factor 2)
- rgmd (RGM domain family, member D)
- acvrl1 (activin A receptor like type 1)
- tmem100a (transmembrane protein 100a)
- scube3 (signal peptide, CUB domain, EGF-like 3)
- smad10a (SMAD family member 10a)
- rgma (repulsive guidance molecule BMP co-receptor a)
- bmp8a (bone morphogenetic protein 8a)

Identifier: GO:0030509
Synonyms: BMP signalling pathway; bone morphogenetic protein signaling pathway; bone morphogenetic protein signalling pathway
Parent terms: is a transforming growth factor beta receptor superfamily signaling pathway; part of cellular response to BMP stimulus
